# Prostate-fibroblast

Organism: Homo sapiens
Source: Harmonizome dataset Tabula Sapiens Gene-Cell Associations
Set type: cell type
Association: gene-cell type associations by differential expression of gene across cell types
Measurement: gene expression by RNA-seq

fibroblast from prostate associated with CL_0000057 (Tabula Sapiens)

Genes (100):
SPOCK3, PENK, GPR22, GPM6B, RORB, FRRS1L, PTGDS, NDP, GDF7, NR2F1, TRPC4, HPSE2, HOXA13, CSMD3, FGF22, VIPR2, ANO4, PRRT2, PTGER3, LTBP4, CACNA1D, PTN, SRD5A2, SLITRK5, ESR1,
ZNF483, IGFBP2, MATN2, SSPN, TCF21, LAMC3, LCNL1, ISL1, ADRA2C, SAMD11, RASD2, OSR2, COL24A1, LSAMP, IGFBP7, DIO3, PRDM8, ASTN1, TGFBR3L, PRKCA, NPW, PLEKHA5, GLI1, COL18A1, FAIM2,
IGFBP6, SHISA6, NR2F2, DACH1, RAMP1, WNT16, DKK3, DIO2, C1QTNF7, TCEAL2, FBLN1, PTCH1, KLHL33, CLEC11A, PRPS2, TCERG1L, C1QTNF4, TTN, ATP1B2, FAM153A, PGR, IL13RA2, TPM1, RBFOX1, SCN2A,
POPDC2, EDA2R, PEBP4, HACD1, SYNPO2L, NREP, TRPA1, NEFH, CACNA2D2, TMEM130, PYGM, SLC8A1, EHHADH, SULT1C4, TCEAL4, KHK, FKBP7, FXYD2, AMY2B, TMEM200B, HHIP, NDRG2, ZFHX4, EEF1A2, AGMAT
